# ZNF704 (zinc finger protein 704)

Organism: Homo sapiens
Source: TFLink, small- and large-scale evidence

Targets (66):
DPH3, SIRAL1, SESN1, ATP6V0B, ADCK1, CEP57L1, VTI1B, LZIC, G6PC3, OXNAD1, INTS12, IFRD2, KMT5B, MTHFD1L, TTC1, ABTB2, TMEM203, CLCN7, NDUFB1, CPSF2, PPIC, MRPL46, NMNAT1, ATP6V0D1, ANKRD40,
KPNA2, MAPKAP1, RPUSD4, CRY1, EXOC2, MRPS11, DUSP3, COMMD4, CCND3, KAT6A, LARP4, FKBP1A, SNX19, TIGD1, KLHL18, PEPD, ARMC8, HSPBAP1, PIK3IP1, VPS33A, TAF5L, MIA3, NFE2L1, NDOR1, TSEN15,
WDR81, LIG4, EIF4E2, KIF9, ABHD17A, LTV1, VPS50, BCL7B, GSTCD, GART, VARS1, HES1, TIGAR, URB2, SLC49A4, TAF3
